NAC010 (AT1G28470)
Arabidopsis thaliana, AGRIS AtRegNet

Confirmed direct targets, PMID 25533953 (1):
NAC083

Unconfirmed direct targets, activated, PMID 25265867 (1):
VND7
